Gilles de la Tourette syndrome
Danio rerio, Alliance of Genome Resources disease annotations

A tic disorder that is characterized by multiple physical (motor) tics and at least one vocal (phonic) tic present for more than a year.

Identifier: DOID:11119
Synonyms: chronic motor and vocal tic disorder; combined multiple motor and vocal tic disorder; Gilles de la Tourette's disease; Gilles De La Tourette's Syndrome; GTS; Guinon's disease
Parent terms: is a syndrome; is a tic disorder; is a basal ganglia disease; is a Nervous System Heredodegenerative Disorders
Evidence codes: IEA electronic annotation

Associated genes (14):
- baiap2a (BAR/IMD domain containing adaptor protein 2a): implicated via orthology, IEA based on BAIAP2 (Hsa)
- baiap2b (BAR/IMD domain containing adaptor protein 2b): implicated via orthology, IEA based on BAIAP2 (Hsa)
- drd2a (dopamine receptor D2a): marker via orthology, IEA based on Drd2 (Rno)
- drd2b (dopamine receptor D2b): marker via orthology, IEA based on Drd2 (Rno)
- drd4-rs (dopamine receptor D4 related sequence): implicated via orthology, IEA based on DRD4 (Hsa)
- drd4a (dopamine receptor D4a): implicated via orthology, IEA based on DRD4 (Hsa)
- drd4b (dopamine receptor D4b): implicated via orthology, IEA based on DRD4 (Hsa)
- hcn4 (hyperpolarization activated cyclic nucleotide gated potassium channel 4): implicated via orthology, IEA based on HCN4 (Hsa)
- hcn4l (hyperpolarization activated cyclic nucleotide-gated potassium channel 4l): implicated via orthology, IEA based on HCN4 (Hsa)
- hdc (histidine decarboxylase): implicated via orthology, IEA based on Hdc (Mmu); IEA based on HDC (Hsa)
- met (MET proto-oncogene, receptor tyrosine kinase): implicated via orthology, IEA based on Met (Mmu)
- slc6a3 (solute carrier family 6 member 3): implicated via orthology, IEA based on Slc6a3 (Mmu)
- tdo2a (tryptophan 2,3-dioxygenase a): implicated via orthology, IEA based on TDO2 (Hsa)
- tdo2b (tryptophan 2,3-dioxygenase b): implicated via orthology, IEA based on TDO2 (Hsa)
